# nuclear envelope organization (GO:0006998)

Organism: Homo sapiens
Source: miEAA, GO Annotations indirect mature

microRNAs (682):
hsa-let-7a-2-3p hsa-let-7a-5p hsa-let-7b-5p hsa-let-7c-3p hsa-let-7c-5p hsa-let-7d-5p hsa-let-7e-5p hsa-let-7f-5p hsa-let-7g-3p hsa-let-7g-5p hsa-let-7i-5p hsa-miR-1-3p hsa-miR-101-3p hsa-miR-103a-3p hsa-miR-106a-5p hsa-miR-106b-5p hsa-miR-107 hsa-miR-10a-5p hsa-miR-10b-3p hsa-miR-10b-5p hsa-miR-1179 hsa-miR-1184 hsa-miR-1197 hsa-miR-1205 hsa-miR-122-5p
hsa-miR-1224-3p hsa-miR-1224-5p hsa-miR-1225-3p hsa-miR-1226-3p hsa-miR-1229-3p hsa-miR-122b-3p hsa-miR-1233-5p hsa-miR-124-3p hsa-miR-1244 hsa-miR-1246 hsa-miR-1247-3p hsa-miR-1248 hsa-miR-1251-3p hsa-miR-1256 hsa-miR-1257 hsa-miR-125a-3p hsa-miR-125b-5p hsa-miR-1260a hsa-miR-1260b hsa-miR-1263 hsa-miR-1269a hsa-miR-1269b hsa-miR-1270 hsa-miR-1273h-5p hsa-miR-128-1-5p
hsa-miR-128-2-5p hsa-miR-128-3p hsa-miR-1288-3p hsa-miR-1290 hsa-miR-1292-3p hsa-miR-1294 hsa-miR-1295b-3p hsa-miR-1296-3p hsa-miR-1301-3p hsa-miR-1304-3p hsa-miR-1304-5p hsa-miR-130a-5p hsa-miR-1321 hsa-miR-1343-3p hsa-miR-136-5p hsa-miR-138-2-3p hsa-miR-139-3p hsa-miR-143-3p hsa-miR-143-5p hsa-miR-144-3p hsa-miR-145-3p hsa-miR-145-5p hsa-miR-1470 hsa-miR-149-3p hsa-miR-150-3p
hsa-miR-154-5p hsa-miR-155-5p hsa-miR-15a-3p hsa-miR-15a-5p hsa-miR-15b-3p hsa-miR-15b-5p hsa-miR-16-5p hsa-miR-17-5p hsa-miR-181a-2-3p hsa-miR-1827 hsa-miR-187-5p hsa-miR-188-3p hsa-miR-18a-3p hsa-miR-18a-5p hsa-miR-1908-5p hsa-miR-190a-3p hsa-miR-1910-3p hsa-miR-1910-5p hsa-miR-1914-3p hsa-miR-192-5p hsa-miR-193b-3p hsa-miR-193b-5p hsa-miR-195-5p hsa-miR-196a-5p hsa-miR-196b-5p
hsa-miR-19a-3p hsa-miR-19b-3p hsa-miR-200b-3p hsa-miR-200c-3p hsa-miR-205-5p hsa-miR-20a-5p hsa-miR-20b-5p hsa-miR-21-3p hsa-miR-21-5p hsa-miR-215-5p hsa-miR-216a-3p hsa-miR-218-5p hsa-miR-219b-3p hsa-miR-224-3p hsa-miR-2276-5p hsa-miR-2278 hsa-miR-23a-3p hsa-miR-23a-5p hsa-miR-23b-3p hsa-miR-23b-5p hsa-miR-23c hsa-miR-24-3p hsa-miR-2467-3p hsa-miR-2467-5p hsa-miR-2682-3p
hsa-miR-2682-5p hsa-miR-26a-5p hsa-miR-26b-5p hsa-miR-27a-3p hsa-miR-27a-5p hsa-miR-27b-3p hsa-miR-2909 hsa-miR-296-3p hsa-miR-296-5p hsa-miR-298 hsa-miR-299-5p hsa-miR-29a-5p hsa-miR-29b-2-5p hsa-miR-302f hsa-miR-3065-3p hsa-miR-3074-5p hsa-miR-30a-3p hsa-miR-30a-5p hsa-miR-30b-3p hsa-miR-30c-1-3p hsa-miR-30c-2-3p hsa-miR-30d-3p hsa-miR-30e-3p hsa-miR-31-3p hsa-miR-3120-5p
hsa-miR-3121-3p hsa-miR-3122 hsa-miR-3123 hsa-miR-3135b hsa-miR-3148 hsa-miR-3149 hsa-miR-3150b-3p hsa-miR-3153 hsa-miR-3156-3p hsa-miR-3158-3p hsa-miR-3163 hsa-miR-3167 hsa-miR-3170 hsa-miR-3177-5p hsa-miR-3179 hsa-miR-3180-5p hsa-miR-3183 hsa-miR-3184-3p hsa-miR-3184-5p hsa-miR-3188 hsa-miR-3189-5p hsa-miR-3190-5p hsa-miR-3195 hsa-miR-3198 hsa-miR-32-3p
hsa-miR-3202 hsa-miR-320a-3p hsa-miR-320e hsa-miR-324-3p hsa-miR-324-5p hsa-miR-329-3p hsa-miR-335-5p hsa-miR-338-3p hsa-miR-339-5p hsa-miR-33a-3p hsa-miR-33a-5p hsa-miR-33b-5p hsa-miR-340-5p hsa-miR-342-5p hsa-miR-34a-5p hsa-miR-34b-3p hsa-miR-34b-5p hsa-miR-3606-3p hsa-miR-361-3p hsa-miR-3611 hsa-miR-3612 hsa-miR-3613-3p hsa-miR-3613-5p hsa-miR-3616-3p hsa-miR-362-3p
hsa-miR-3622a-5p hsa-miR-3650 hsa-miR-3652 hsa-miR-3655 hsa-miR-3659 hsa-miR-3662 hsa-miR-3667-5p hsa-miR-3681-3p hsa-miR-3689a-3p hsa-miR-3689b-3p hsa-miR-3689c hsa-miR-370-3p hsa-miR-373-3p hsa-miR-374b-5p hsa-miR-375-3p hsa-miR-377-3p hsa-miR-377-5p hsa-miR-378a-3p hsa-miR-378a-5p hsa-miR-378b hsa-miR-378c hsa-miR-378d hsa-miR-378e hsa-miR-378f hsa-miR-378g
hsa-miR-378h hsa-miR-378i hsa-miR-3913-5p hsa-miR-3914 hsa-miR-3915 hsa-miR-3919 hsa-miR-3922-5p hsa-miR-3926 hsa-miR-3928-3p hsa-miR-3929 hsa-miR-3934-5p hsa-miR-3937 hsa-miR-3940-5p hsa-miR-3941 hsa-miR-3975 hsa-miR-3976 hsa-miR-3978 hsa-miR-422a hsa-miR-423-5p hsa-miR-424-5p hsa-miR-4252 hsa-miR-4257 hsa-miR-4258 hsa-miR-4263 hsa-miR-4265
hsa-miR-4266 hsa-miR-4267 hsa-miR-4270 hsa-miR-4271 hsa-miR-4274 hsa-miR-4278 hsa-miR-4282 hsa-miR-4289 hsa-miR-429 hsa-miR-4292 hsa-miR-4296 hsa-miR-4297 hsa-miR-4299 hsa-miR-4301 hsa-miR-4309 hsa-miR-4310 hsa-miR-4311 hsa-miR-4312 hsa-miR-4316 hsa-miR-4322 hsa-miR-4327 hsa-miR-433-3p hsa-miR-4421 hsa-miR-4423-3p hsa-miR-4430
hsa-miR-4432 hsa-miR-4433a-3p hsa-miR-4433a-5p hsa-miR-4433b-3p hsa-miR-4433b-5p hsa-miR-4436b-3p hsa-miR-4437 hsa-miR-4438 hsa-miR-4441 hsa-miR-4444 hsa-miR-4455 hsa-miR-4458 hsa-miR-4467 hsa-miR-4469 hsa-miR-4476 hsa-miR-4478 hsa-miR-4481 hsa-miR-4482-3p hsa-miR-4485-5p hsa-miR-4487 hsa-miR-449c-3p hsa-miR-449c-5p hsa-miR-4500 hsa-miR-4501 hsa-miR-4507
hsa-miR-450a-1-3p hsa-miR-4514 hsa-miR-4515 hsa-miR-4519 hsa-miR-451b hsa-miR-4520-5p hsa-miR-4524a-3p hsa-miR-4525 hsa-miR-4529-5p hsa-miR-4530 hsa-miR-4531 hsa-miR-4534 hsa-miR-4536-5p hsa-miR-4537 hsa-miR-455-3p hsa-miR-455-5p hsa-miR-4632-5p hsa-miR-4638-5p hsa-miR-4644 hsa-miR-4645-5p hsa-miR-4646-3p hsa-miR-4649-3p hsa-miR-4650-5p hsa-miR-4651 hsa-miR-4654
hsa-miR-4655-5p hsa-miR-466 hsa-miR-4660 hsa-miR-4662a-5p hsa-miR-4664-5p hsa-miR-4667-3p hsa-miR-4668-3p hsa-miR-4668-5p hsa-miR-4671-5p hsa-miR-4672 hsa-miR-4673 hsa-miR-4674 hsa-miR-4677-3p hsa-miR-4684-5p hsa-miR-4685-5p hsa-miR-4688 hsa-miR-4689 hsa-miR-4692 hsa-miR-4695-5p hsa-miR-4696 hsa-miR-4698 hsa-miR-4700-3p hsa-miR-4708-3p hsa-miR-4708-5p hsa-miR-4709-3p
hsa-miR-4710 hsa-miR-4713-5p hsa-miR-4714-3p hsa-miR-4715-3p hsa-miR-4716-3p hsa-miR-4722-3p hsa-miR-4722-5p hsa-miR-4723-3p hsa-miR-4724-5p hsa-miR-4725-3p hsa-miR-4725-5p hsa-miR-4727-3p hsa-miR-4727-5p hsa-miR-4728-5p hsa-miR-4738-3p hsa-miR-4738-5p hsa-miR-4739 hsa-miR-4740-5p hsa-miR-4745-5p hsa-miR-4747-5p hsa-miR-4753-5p hsa-miR-4755-3p hsa-miR-4756-5p hsa-miR-4758-3p hsa-miR-4763-5p
hsa-miR-4766-5p hsa-miR-4767 hsa-miR-4768-3p hsa-miR-4769-3p hsa-miR-4769-5p hsa-miR-4770 hsa-miR-4772-3p hsa-miR-4775 hsa-miR-4778-5p hsa-miR-4779 hsa-miR-4781-5p hsa-miR-4784 hsa-miR-4789-3p hsa-miR-4793-3p hsa-miR-4795-5p hsa-miR-4799-5p hsa-miR-484 hsa-miR-485-5p hsa-miR-486-3p hsa-miR-490-3p hsa-miR-493-3p hsa-miR-493-5p hsa-miR-497-5p hsa-miR-5001-3p hsa-miR-5004-5p
hsa-miR-5006-5p hsa-miR-5008-3p hsa-miR-5010-5p hsa-miR-5011-3p hsa-miR-5011-5p hsa-miR-504-3p hsa-miR-504-5p hsa-miR-5047 hsa-miR-506-3p hsa-miR-508-5p hsa-miR-5088-3p hsa-miR-5089-5p hsa-miR-5090 hsa-miR-510-5p hsa-miR-511-3p hsa-miR-513a-3p hsa-miR-513c-3p hsa-miR-5186 hsa-miR-5191 hsa-miR-5194 hsa-miR-5195-3p hsa-miR-5196-5p hsa-miR-519a-3p hsa-miR-519b-3p hsa-miR-519c-3p
hsa-miR-519d-3p hsa-miR-520d-5p hsa-miR-520g-5p hsa-miR-522-3p hsa-miR-524-5p hsa-miR-526b-3p hsa-miR-532-3p hsa-miR-542-3p hsa-miR-543 hsa-miR-544a hsa-miR-544b hsa-miR-548ag hsa-miR-548ai hsa-miR-548ao-5p hsa-miR-548ax hsa-miR-548ba hsa-miR-548c-3p hsa-miR-548e-5p hsa-miR-548s hsa-miR-551b-5p hsa-miR-5579-3p hsa-miR-5581-5p hsa-miR-5582-5p hsa-miR-5585-5p hsa-miR-5586-3p
hsa-miR-561-3p hsa-miR-564 hsa-miR-5680 hsa-miR-5694 hsa-miR-5699-3p hsa-miR-5699-5p hsa-miR-570-3p hsa-miR-570-5p hsa-miR-5700 hsa-miR-577 hsa-miR-583 hsa-miR-584-5p hsa-miR-590-3p hsa-miR-590-5p hsa-miR-593-3p hsa-miR-596 hsa-miR-600 hsa-miR-603 hsa-miR-604 hsa-miR-6068 hsa-miR-607 hsa-miR-6077 hsa-miR-6079 hsa-miR-608 hsa-miR-6081
hsa-miR-6083 hsa-miR-6085 hsa-miR-6086 hsa-miR-6088 hsa-miR-6089 hsa-miR-610 hsa-miR-6132 hsa-miR-615-3p hsa-miR-620 hsa-miR-624-3p hsa-miR-624-5p hsa-miR-629-3p hsa-miR-635 hsa-miR-636 hsa-miR-638 hsa-miR-642a-5p hsa-miR-645 hsa-miR-647 hsa-miR-649 hsa-miR-6499-3p hsa-miR-650 hsa-miR-6501-3p hsa-miR-6504-3p hsa-miR-6509-3p hsa-miR-6509-5p
hsa-miR-651-3p hsa-miR-6511a-5p hsa-miR-6511b-5p hsa-miR-6512-3p hsa-miR-6513-5p hsa-miR-6516-5p hsa-miR-656-3p hsa-miR-663a hsa-miR-665 hsa-miR-6720-5p hsa-miR-6721-5p hsa-miR-6724-5p hsa-miR-6727-3p hsa-miR-6730-5p hsa-miR-6731-5p hsa-miR-6732-3p hsa-miR-6733-3p hsa-miR-6733-5p hsa-miR-6734-5p hsa-miR-6735-5p hsa-miR-6737-3p hsa-miR-6737-5p hsa-miR-6738-3p hsa-miR-6738-5p hsa-miR-6739-5p
hsa-miR-6740-5p hsa-miR-6741-3p hsa-miR-6741-5p hsa-miR-6742-3p hsa-miR-6742-5p hsa-miR-6743-5p hsa-miR-6746-5p hsa-miR-6747-3p hsa-miR-6747-5p hsa-miR-6748-5p hsa-miR-6750-3p hsa-miR-6752-3p hsa-miR-6752-5p hsa-miR-6753-5p hsa-miR-6754-5p hsa-miR-6756-5p hsa-miR-6757-5p hsa-miR-6758-5p hsa-miR-6759-5p hsa-miR-6760-5p hsa-miR-6762-3p hsa-miR-6766-5p hsa-miR-6768-5p hsa-miR-6769b-3p hsa-miR-6771-5p
hsa-miR-6773-5p hsa-miR-6774-5p hsa-miR-6775-5p hsa-miR-6777-5p hsa-miR-6778-3p hsa-miR-6778-5p hsa-miR-6779-5p hsa-miR-6780a-5p hsa-miR-6780b-5p hsa-miR-6781-3p hsa-miR-6782-5p hsa-miR-6783-3p hsa-miR-6783-5p hsa-miR-6784-3p hsa-miR-6785-5p hsa-miR-6786-3p hsa-miR-6787-5p hsa-miR-6788-5p hsa-miR-6789-5p hsa-miR-6790-3p hsa-miR-6791-3p hsa-miR-6791-5p hsa-miR-6793-5p hsa-miR-6794-5p hsa-miR-6796-5p
hsa-miR-6799-5p hsa-miR-6800-5p hsa-miR-6801-5p hsa-miR-6802-5p hsa-miR-6807-5p hsa-miR-6808-5p hsa-miR-6811-3p hsa-miR-6811-5p hsa-miR-6812-5p hsa-miR-6813-5p hsa-miR-6815-5p hsa-miR-6816-3p hsa-miR-6817-5p hsa-miR-6818-3p hsa-miR-6819-5p hsa-miR-6821-3p hsa-miR-6821-5p hsa-miR-6824-5p hsa-miR-6825-5p hsa-miR-6829-3p hsa-miR-6835-3p hsa-miR-6836-3p hsa-miR-6836-5p hsa-miR-6837-5p hsa-miR-6838-5p
hsa-miR-6839-3p hsa-miR-6840-3p hsa-miR-6842-5p hsa-miR-6847-3p hsa-miR-6849-3p hsa-miR-6850-3p hsa-miR-6852-5p hsa-miR-6853-5p hsa-miR-6855-5p hsa-miR-6856-5p hsa-miR-6857-3p hsa-miR-6858-5p hsa-miR-6865-5p hsa-miR-6867-3p hsa-miR-6872-3p hsa-miR-6873-5p hsa-miR-6876-5p hsa-miR-6879-5p hsa-miR-6882-3p hsa-miR-6883-5p hsa-miR-6884-5p hsa-miR-6886-5p hsa-miR-6888-3p hsa-miR-6889-3p hsa-miR-6889-5p
hsa-miR-6890-3p hsa-miR-6892-3p hsa-miR-6893-3p hsa-miR-6893-5p hsa-miR-6894-5p hsa-miR-6895-3p hsa-miR-7-5p hsa-miR-7106-5p hsa-miR-7108-3p hsa-miR-7110-5p hsa-miR-7151-3p hsa-miR-7154-3p hsa-miR-7154-5p hsa-miR-7155-5p hsa-miR-7156-3p hsa-miR-7157-3p hsa-miR-7157-5p hsa-miR-7159-3p hsa-miR-7160-5p hsa-miR-744-5p hsa-miR-7515 hsa-miR-764 hsa-miR-765 hsa-miR-766-3p hsa-miR-766-5p
hsa-miR-770-5p hsa-miR-7703 hsa-miR-7843-5p hsa-miR-7847-3p hsa-miR-7855-5p hsa-miR-7977 hsa-miR-8055 hsa-miR-8060 hsa-miR-8063 hsa-miR-8065 hsa-miR-8066 hsa-miR-8069 hsa-miR-8082 hsa-miR-8083 hsa-miR-8085 hsa-miR-8086 hsa-miR-8485 hsa-miR-876-5p hsa-miR-877-3p hsa-miR-885-3p hsa-miR-887-5p hsa-miR-889-3p hsa-miR-9-5p hsa-miR-92a-3p hsa-miR-93-5p
hsa-miR-935 hsa-miR-939-3p hsa-miR-940 hsa-miR-944 hsa-miR-95-5p hsa-miR-96-5p hsa-miR-98-5p
